negative regulation of bone mineralization involved in bone maturation
Bos taurus, Gene Ontology annotations

Any process that stops, prevents or reduces the frequency, rate or extent of bone mineralization involved in bone maturation.

Identifier: GO:1900158
Synonyms: down regulation of bone mineralization involved in bone maturation; down-regulation of bone mineralization involved in bone maturation; downregulation of bone mineralization involved in bone maturation
Parent terms: is a negative regulation of bone mineralization
Regulates: negatively regulates bone mineralization involved in bone maturation
Aspect: biological process
Evidence codes: IBA biological aspect of ancestor; IEA electronic annotation

Genes annotated directly (2):
- RFLNB (refilin B): involved in, IBA
- GREM1 (gremlin 1, DAN family BMP antagonist): involved in, IEA
